Organism: Homo sapiens
Source: GenCC gene-disease validity submissions

Genes (2):
- MCF2L (MCF.2 cell line derived transforming sequence like): limited (autosomal dominant, PanelApp Australia) PMID:36760094
- PIK3CA (phosphatidylinositol-4,5-bisphosphate 3-kinase catalytic subunit alpha): strong (autosomal dominant, Genomics England PanelApp)

Disease: vascular malformation
Identifier: MONDO:0024291
